Organism: Homo sapiens
Source: Harmonizome dataset Pathway Commons Protein-Protein Interactions
Set type: interacting protein
Association: protein-protein associations from low-throughput or high-throughput protein-protein interaction data
Measurement: association by data aggregation

Genes (679):
AARS1 ABCE1 ACAT1 ACO2 ACP1 ACSM3 ACTC1 ACTN4 ACTR2 ACTR3 ADAMTSL4 ADD1 AFDN AGR2 AIMP1 AIMP2 AK2 AKR7A2 AKT1 ALDH18A1 ALDOA ALYREF ANKHD1 ANKRD17 ANP32B
ANXA1 ANXA2 AP1B1 AP2A1 AP2A2 AP2B1 AP2M1 AP2S1 APOE APRT ARCN1 ARF5 ARHGEF10L ARL2 ARPC3 ATAD3A ATP1A1 ATP1B3 ATP5F1A ATP5F1B ATP5F1C ATP5ME ATXN2L BLVRB BOLA2
BPNT1 BUB3 BYSL CACYBP CAD CADM1 CAMK2G CAND1 CAPN1 CAPNS1 CAPRIN1 CAPZA1 CAPZB CBL CBX3 CCAR1 CCT2 CCT3 CCT4 CCT5 CCT6A CCT7 CCT8 CD2AP CD44
CD6 CD63 CD9 CDC42 CDCP1 CDH1 CDK1 CFL1 CHCHD3 CHD4 CHMP2A CHMP4B CIRBP CLIC1 CLTA CLTC CNBP CNOT1 COASY COBLL1 COPA CORO1C CPSF7 CRKL CSE1L
CSNK1A1 CSNK2B CST4 CSTA CTNNA1 CTNNB1 CTSD CTSH CYCS DARS1 DAZAP1 DBN1 DDOST DDX1 DDX17 DDX18 DDX21 DDX39B DDX3X DDX42 DDX5 DDX6 DECR1 DHX15 DHX16
DHX30 DIAPH1 DNAJC7 DNM2 DNMT1 DRG1 DSTN DTYMK DYNC1H1 EBNA1BP2 EDC4 EEF1B2 EEF1D EEF1E1 EEF2 EFNB1 EFNB2 EFTUD2 EHD1 EIF2S1 EIF3A EIF3C EIF3D EIF3E EIF3I
EIF3K EIF3L EIF3M EIF4A3 EIF4E EIF4G1 EIF4G2 EIF4H ELAVL1 EMD ENO1 EPB41L1 EPCAM EPHA7 EPHB2 EPN1 EPRS1 EPS15 EPS15L1 ERLIN1 ESD ESYT1 ETF1 EZH2 EZR
FARSB FASN FBL FCHO2 FERMT3 FKBP4 FLNA FLNB FLNC FLOT1 FSCN1 FUBP1 FUBP3 FUS FZD3 FZD7 FZD8 G3BP1 GALK1 GANAB GAPDH GART GCN1 GET3 GLRX3
GMPS GNAI3 GNB1L GOLGA7 GP1BB GPA33 GPR37 GRB2 GRIA1 GRIA2 GRIA3 GRIA4 GRIK1 GRIK2 GRIK3 GRM3 GRM7 GSTK1 GSTP1 GTF2B H1-10 H1-4 H2BC13 H3-4 H4C6
HADHA HARS2 HBA2 HBE1 HBG1 HBG2 HBZ HEATR1 HIP1 HIP1R HIVEP1 HK2 HLA-A HMGA1 HMGB2 HNRNPA0 HNRNPA1 HNRNPA2B1 HNRNPA3 HNRNPAB HNRNPC HNRNPD HNRNPDL HNRNPH1 HNRNPH3
HNRNPK HNRNPL HNRNPM HNRNPR HNRNPU HP1BP3 HSD17B10 HSP90AA1 HSP90AB1 HSPA1B HSPA5 HSPA8 HSPA9 HSPB1 HSPD1 HSPE1 IARS1 IGF2BP1 IGF2BP2 IGF2R IGHG1 IL5RA ILF2 ILF3 IMMT
INPPL1 IPO5 IPO7 IQGAP1 IST1 ITGA2 ITGA3 ITGA4 ITGA5 ITGA6 ITGAV ITGB1 ITGB4 ITGB5 ITSN2 IWS1 KARS1 KHSRP KIDINS220 KIF2C KPNA2 KPNB1 KRAS KRT16 KRT19
KRT2 KRT6A KRT8 KRT9 LAMP1 LARP1 LARS1 LDHA LGALS1 LMNA LMNB1 LONP1 LPCAT2 LRPPRC LRRC59 LSM3 LYPLA1 LYPLA2 MACF1 MACROD1 MACROH2A1 MAP4 MAPK1 MAPRE1 MARS1
MATR3 MBNL1 MCAM MCM2 MCM4 MCM5 MCM7 MDN1 MEMO1 MIF MOGS MRPL19 MRPL43 MRPS23 MRTO4 MSN MTHFD1 MTREX MUC13 MYBBP1A MYBPC2 MYH9 MYL12A MYL6 MYL6B
MYO18A MYO1A NAA15 NAA38 NACA NAPA NARS2 NDUFA2 NDUFS1 NDUFS3 NF2 NFASC NOLC1 NONO NOP56 NPM1 NQO1 NRF1 NRXN1 NSUN2 NTPCR NUCLEOLIN NUDC NUDT21 NUP155
NUP188 NUP210 NUP214 NUP93 OLA1 PABPC1 PABPC4 PAFAH1B3 PAICS PARP1 PCBP1 PCBP2 PCM1 PCMT1 PDCD10 PDCD6 PDCD6IP PDHA1 PES1 PFDN2 PFKL PFKP PFN1 PGAM5 PHACTR4
PHB1 PHB2 PHF5A PHGDH PI4KA PICALM PIK3R2 PIN1 PIP PIP5K1A PIP5K1B PIP5K1C PITPNA PITPNB PLCB3 PLEC PMVK PNP PPA1 PPIA PPID PPIH PPIL1 PPP1CA PPP1CB
PPP1CC PPP2R1A PPT1 PRDX1 PRDX2 PRDX6 PRKDC PRMT1 PRMT5 PRPF3 PRPF8 PRRC2C PSMA1 PSMA4 PSMA7 PSMB1 PSMB2 PSMC5 PSMC6 PSMD11 PSMD12 PSMD13 PSMD2 PSMD3 PSMD9
PSME3 PTBP1 PTGES2 PTGES3 PTPN11 PTPN23 PTPRJ PTTG1IP PUM1 PYCR1 QARS QKI RAB10 RAB12 RAB14 RAB15 RAB1A RAB35 RAB5A RAB5C RAB6A RAB7A RAC1 RAC2 RACK1
RAN RANBP1 RAP1B RAP2B RARS1 RAVER1 RBM14 RBM3 RBM4 RBMX RCC1 RCC2 RDX RFC4 RHOB RNF11 RPA1 RPL10 RPL10A RPL11 RPL12 RPL13 RPL13A RPL15 RPL17
RPL18 RPL18A RPL19 RPL21 RPL22 RPL23 RPL23A RPL26 RPL3 RPL30 RPL31 RPL32 RPL35 RPL38 RPL4 RPL5 RPL6 RPL7 RPL7A RPLP0 RPN1 RPS11 RPS13 RPS14 RPS15A
RPS18 RPS19 RPS2 RPS20 RPS21 RPS23 RPS24 RPS26 RPS27 RPS28 RPS3 RPS3A RPS4X RPS5 RPS6 RPS7 RPS9 RPSA RRAS RSL1D1 RSU1 RUVBL2 S100A7 S100A8 SAR1B
SARS1 SART3 SCAP SCRIB SDC1 SDC2 SDC3 SDC4 SDCBP2 SDCCAG8 SDHA SDHB SEC24C SEC31A SEPSECS SEPTIN7 SF1 SF3B3 SFPQ SLC1A5 SLC25A11 SLC25A5 SLC2A1 SLC2A14 SLC2A3
SLC6A5 SLC7A1 SLIRP SMARCA4 SMARCA5 SMCHD1 SNAP25 SND1 SNRNP200 SNRNP70 SNRPD1 SNRPD2 SNRPD3 SNRPF SNX3 SOX4 SPTAN1 SPTBN1 SRC SRI SRM SRP14 SRP9 SRSF1 SRSF6
SRSF9 SSRP1 STAT5B STIP1 STMN1 STOM STON2 STX1A SYK SYNCRIP SYNGR2 TAGLN2 TARDBP TARS1 TBC1D15 TCERG1 TCP1 TDO2 TFAM TFRC TGFA TIAL1 TMPO TNPO1 TOMM34
TOMM70 TOP1 TOP2A TPR TRAF6 TRAP1 TTC9C TTLL12 TUBB TUBB4B TUBB6 TUFM TXN TYMS U2AF2 UBAP2L UBC UBE2M UBE2NL UBL5 UBQLN2 UBR4 UCK2 ULK1 UPF1
UTP18 VAMP2 VAMP8 VAPA VARS1 VASP VCAM1 VCL VCP VDAC1 VDAC2 VIM VPS35 VTA1 WASHC4 WDR36 WDR91 XPO1 XPO5 XRCC5 XRCC6 YARS1 YBX1 YES1 YTHDF2
YWHAB YWHAE YWHAZ ZYX

Set: SDCBP
syndecan binding protein (syntenin). The protein encoded by this gene was initially identified as a molecule linking syndecan-mediated signaling to the cytoskeleton. The syntenin protein contains tandemly repeated PDZ domains that bind the cytoplasmic, C-terminal domains of a variety of transmembrane proteins. This protein may also affect cytoskeletal-membrane organization, cell adhesion, protein trafficking, and the activation of transcription factors. The protein is primarily localized to membrane-associated adherens junctions and focal adhesions but is also found at the endoplasmic reticulum and nucleus. Alternative splicing results in multiple transcript variants encoding different isoforms. [provided by RefSeq, Jul 2008] (NCBI Entrez Gene Database, 6386)
Link: http://www.ncbi.nlm.nih.gov/gene/6386
